Structure: larval olfactory receptor neuron Or35a
Species: Drosophila melanogaster
Database: Alliance of Genome Resources curated wild-type expression
Description: Larval olfactory receptor neuron (ORN) that expresses Or35a and outputs to larval uniglomerular projection neuron 35a in glomerulus 35a.
Identifier: FBbt:00100425
Synonyms: larval odorant receptor neuron Or35a; larval olfactory sensory neuron Or35a; larval ORN Or35a; larval OSN Or35a; ORN (Or35a); OSN (Or35a)
Parent terms: is a olfactory receptor neuron of dorsal organ

Genes expressed here (1):
- Or35a (Odorant receptor 35a): (larval stage, in situ reporter) PMID:19502424
